Organism: Xenopus tropicalis
Source: Gene Ontology annotations
Aspect: biological process
Evidence codes: IBA biological aspect of ancestor

Genes annotated directly (2):
- lct (lactase-phlorizin hydrolase): involved in, IBA
- lct.2 (lactase, gene 2): involved in, IBA

GO term: cellobiose catabolic process
The chemical reactions and pathways resulting in the breakdown of a cellobiose.
Identifier: GO:2000892
Synonyms: cellobiose catabolism
Parent terms: is a disaccharide catabolic process; is a cellobiose metabolic process
